Hengel-Maroofian-Schols syndrome
Caenorhabditis elegans, Alliance of Genome Resources disease annotations

A syndrome characterized by infant or early childhood onset, impaired intellectual development with poor or absent speech, pyramidal signs, microcephaly, short stature, and dysmorphic facial features has material basis in homozygous or compound heterozygous mutation in the BCAS3 gene on chromosome 17q23.

Identifier: DOID:0070408
Synonyms: HEMARS; neurodevelopmental disorder with spasticity, facial dysmorphism, and brain abnormalities
Parent terms: is a autosomal recessive disease; is a syndrome; is a Neurodevelopmental Disorders; is a Muscle Spasticity; is a Craniofacial Abnormalities
Evidence codes: IEA electronic annotation

Associated genes (1):
- F56C9.10 (BCAS3 WD40 domain-containing protein): implicated via orthology, IEA based on BCAS3 (Hsa), rudhira (Dme)
